Set: fcer2
Organism: Homo sapiens
Source: Harmonizome dataset GeneRIF Biological Term Annotations
Set type: biological term
Association: gene-biological term associations from literature-supported statements describing functions of genes
Measurement: association by literature curation
Fc fragment of IgE, low affinity II, receptor for (CD23). The protein encoded by this gene is a B-cell specific antigen, and a low-affinity receptor for IgE. It has essential roles in B cell growth and differentiation, and the regulation of IgE production. This protein also exists as a soluble secreted form, then functioning as a potent mitogenic growth factor. Alternatively spliced transcript variants encoding different isoforms have been described for this gene.[provided by RefSeq, Jul 2011] (NCBI Entrez Gene Database, 2208)

Genes (4):
GLCCI1, FCER2, IL4R, FCER1A
